# autosomal recessive spinocerebellar ataxia 20

Organism: Homo sapiens
Source: Alliance of Genome Resources disease annotations
Evidence codes: IAGP association of genotype and phenotype; IEA electronic annotation

An autosomal recessive cerebellar ataxia that is characterized by severely delayed psychomotor development with poor or absent speech, wide-based or absent gait, coarse facies, and cerebellar atrophy and that has material basis in homozygous mutation in the SNX14 gene on chromosome 6q14.

Associated genes (3):
- SNX25 (sorting nexin 25): implicated via orthology, IEA based on MDM1 (Sce)
- SNX13 (sorting nexin 13): implicated via orthology, IEA based on MDM1 (Sce)
- SNX14 (sorting nexin 14): implicated, IAGP

Identifier: DOID:0080066
Synonyms: SCAR20
Parent terms: is a autosomal recessive cerebellar ataxia
